chromatin organization
Sus scrofa, Gene Ontology annotations

The assembly or remodeling of chromatin composed of DNA complexed with histones, other associated proteins, and sometimes RNA.

Identifier: GO:0006325
Synonyms: chromatin organisation; establishment of chromatin architecture; establishment or maintenance of chromatin architecture
Parent terms: is a cellular component organization
Child terms with annotated genes: nucleosome assembly (44); DNA replication-dependent chromatin assembly (5); chromatin remodeling (459); CENP-A containing chromatin assembly (7); sperm DNA condensation (12); heterochromatin organization (107); chromatin looping (2); DNA replication-dependent chromatin disassembly (3); chromosomal DNA methylation maintenance following DNA replication (3); nucleolar chromatin organization (5)
Aspect: biological process
Further genes annotated only to more specific terms: 444
Evidence codes: IBA biological aspect of ancestor; IEA electronic annotation; ISS sequence or structural similarity

Genes annotated directly (4):
- PWWP3A (PWWP domain containing 3A, DNA repair factor): involved in, IBA; IEA
- DNTTIP1 (deoxynucleotidyltransferase terminal interacting protein 1): involved in, IBA; IEA
- MOS (MOS proto-oncogene, serine/threonine kinase): involved in, ISS (happens during female meiosis II); IEA
- LRWD1 (leucine rich repeats and WD repeat domain containing 1): involved in, IBA; IEA

Genes annotated directly: involved in, IEA (82):
A0A287A617, A0A480SS62, ASF1A, ASF1B, ATRX, BABAM2, BANF1, BRD9, CABIN1, CBX2, CBX4, CDYL2, CTR9, DEK, DHX9, DNAJC2, DPF2, EHMT1, FMR1, HAT1, HDAC11, HELLS, HIRA, HIRIP3, HTATSF1,
INO80, KMT2E, L3MBTL2, MBTD1, MDC1, MLLT3, MORC3, MORC4, MORF4L1, MORF4L2, MSH6, MSL3, MYD88, NCAPG2, NFKBIZ, NPM2, PADI4, PCGF2, PHF13, POU5F1, PWP1, RAG2, RELA, RHNO1, RING1,
RNF169, RNF8, RPA1, RSF1, SGF29, SMARCA5, SPIN1, SPIN2B, SPIN3, SPIN4, STK38, SUV39H2, SUZ12, TAF3, TAF7, THAP7, TONSL, TOP2A, TOPBP1, TP53BP1, TRIM24, TTLL12, USP36, UVSSA, YEATS4,
ZBTB7A, ZCWPW1, ZCWPW2, ZMYND11, ZMYND8, ZNF618, ZZZ3

Genes annotated directly: involved in, IBA (36):
- A0A287AM16
- A0A287AVJ3
- A0A5G2R2P2
- A0A5G2RG11
- A0A8W4FA99
- A0A8W4FCQ5
- ACRBP (acrosin binding protein)
- CDAN1 (codanin 1)
- EPC2 (enhancer of polycomb homolog 2)
- FAM50A (family with sequence similarity 50 member A)
- FAM50B (family with sequence similarity 50 member B)
- GATAD1 (GATA zinc finger domain containing 1)
- H1-3 (H1.3 linker histone, cluster member)
- H2BC1 (H2B clustered histone 1)
- H2BC11 (H2B clustered histone 11)
- H2BC18 (H2B clustered histone 18)
- H2BC2 (H2B clustered histone 2)
- H2BC21 (H2B clustered histone 21)
- H2BC26 (H2B clustered histone 26)
- H2BC5 (H2B clustered histone 5)
- H2BC8 (H2B clustered histone 8)
- H2BK1 (H2B.K variant histone 1)
- H2BL1 (H2B.L histone variant 1)
- HMGN1 (high mobility group nucleosome binding domain 1)
- HMGN2 (high mobility group nucleosomal binding domain 2)
- HMGN4 (high mobility group nucleosomal binding domain 4)
- ING1 (inhibitor of growth family member 1)
- ING2 (inhibitor of growth family member 2)
- ING3 (inhibitor of growth family member 3)
- ING5 (inhibitor of growth family member 5)
- LOC100155267 (histone H2B type 2-F-like)
- RAD54L2 (RAD54 like 2)
- RTF1 (RTF1 homolog, Paf1/RNA polymerase II complex component)
- TRIM28 (tripartite motif containing 28)
- UBN1 (ubinuclein 1)
- UBN2 (ubinuclein 2)
